GO term: acylglycerol catabolic process
Species: Xenopus tropicalis
Database: Gene Ontology annotations
Description: The chemical reactions and pathways resulting in the breakdown of acylglycerol, any mono-, di- or triester of glycerol with (one or more) fatty acids.
Identifier: GO:0046464
Synonyms: acylglycerol breakdown; acylglycerol catabolism; acylglycerol degradation
Parent terms: is a acylglycerol metabolic process; is a neutral lipid catabolic process; is a glycerolipid catabolic process
Child terms with annotated genes: triglyceride catabolic process (18); diacylglycerol catabolic process (2); monoacylglycerol catabolic process (3)
Aspect: biological process
Evidence codes: IBA biological aspect of ancestor; IEA electronic annotation; ISS sequence or structural similarity

Genes annotated directly (4):
- abhd12 (abhydrolase domain containing 12): acts upstream of or within, ISS
- mest (mesoderm specific transcript): involved in, IBA
- abhd2 (abhydrolase domain containing 2): involved in, IBA
- abhd6 (abhydrolase domain containing 6): acts upstream of or within, IEA | involved in, IBA

Further genes annotated to more specific terms (22):
dagla, abhd16a, pnliprp1, pnpla2, LOC100486017, LOC100489174, abhd12b, lpl, pnliprp3, LOC100488279, LOC100487482, pnpla3, pnlip, pnpla4, daglb, lipc, lipg, LOC394967, lipe, pnpla1, pnliprp2, LOC100486161
